# NONHSAT141924

Organism: Homo sapiens
Source: LncTarD

Positively regulated targets (2):
- BCL2 (BCL2 apoptosis regulator): Breast cancer, transcriptional regulation, cell proliferation(+);chemosensitivity(-); PMID 32284761
- p-CREB: Breast cancer, transcriptional regulation, cell proliferation(+);chemosensitivity(-); PMID 32284761
